Organism: Rattus norvegicus
Source: Gene Ontology annotations
Aspect: biological process
Evidence codes: IBA biological aspect of ancestor; ISO sequence orthology

Genes annotated directly (4):
- Vps54 (VPS54 subunit of GARP complex): involved in, ISO
- Fas (Fas cell surface death receptor): acts upstream of or within, ISO | involved in, IBA
- Atf2 (activating transcription factor 2): involved in, ISO
- Nr3c1 (nuclear receptor subfamily 3, group C, member 1): involved in, ISO

Genes annotated directly: acts upstream of or within, ISO (4):
Adarb1 Fadd Slc1a1 Spg11

GO term: motor neuron apoptotic process
Any apoptotic process in a motor neuron, an efferent neuron that passes from the central nervous system or a ganglion toward or to a muscle and conducts an impulse that causes movement.
Identifier: GO:0097049
Synonyms: motoneuron apoptosis
Parent terms: is a neuron apoptotic process
